Organism: Homo sapiens
Source: Harmonizome dataset COSMIC Cell Line Gene Mutation Profiles
Set type: cell line
Association: gene-cell line associations by mutation of gene in cell line
Measurement: gene mutation by data aggregation

Genes (421):
ABTB2, ACAD9, ACAN, ACSM2B, ADAM28, ADAMTS3, ADCY1, ADGRF5, ADGRG4, ADGRL2, ADGRV1, ADSL, AFF4, AGAP1, AGT, AHDC1, ALB, ALDH7A1, ANK1, ANKRD31, ANKRD36C, ANKS1B, AP1B1, APOL5, ARFIP2,
ARHGAP26, ARHGDIG, ARID1A, ARRDC2, ASB8, ATAD2B, ATG16L1, ATOSA, ATP2C2, ATP4A, ATP9B, AVIL, BABAM2, BAZ1B, BCO2, BIRC3, BMP1, BOD1L1, BRAT1, BRD3, BRD8, BRWD1, CACNG1, CAMSAP3, CCDC15,
CCSER2, CDC27, CDH12, CDK5RAP2, CEMIP2, CENPE, CES5A, CFAP45, CFTR, CHD7, CHD9, CHL1, CHRM3, CNGB1, COL19A1, COL22A1, COL5A2, COL5A3, CPNE9, CPS1, CR2, CRB3, CREB3, CREBBP, CSMD1,
CST1, CUX1, CYP11A1, CYRIA, DAOA, DCHS2, DCTN5, DCUN1D2, DDI1, DENND3, DENND4B, DLAT, DLGAP2, DMTF1, DNAH6, DNAH8, DNAH9, DNAJB14, DNM3, DOCK5, DPF1, DRC11, DRC3, DRD5, DROSHA,
DSPP, DYNC1I2, DYRK2, ECPAS, ECT2, EFHC2, EIF2AK2, EIF4G1, EPN1, EXD1, EXOC6B, EXOC8, FAAH, FADS1, FANCA, FANCF, FBN3, FBXO33, FBXW10, FCGBP, FER1L6, FERMT3, FEZ1, FHIP1B, FILIP1L,
FKBP4, FMO1, FSD1L, GAA, GABRB2, GAK, GALNT17, GAS6, GAST, GDPD5, GGT2P, GMEB2, GP5, GPR4, GRIA4, GSDMC, GUCY1A2, GZF1, GZMB, H2BC14, H2BC9, H3-3B, HAPLN2, HDAC9, HEATR6,
HERC6, HHIPL2, HIVEP2, HLA-B, HLA-C, HOOK1, HRH4, HRNR, HSPA6, IDO2, IL18R1, IL22RA1, IL26, INSRR, IPO7, ITGA1, JAG1, JPH1, KANK4, KAZN, KCNG3, KDM5D, KLHL24, KMT2C, KNL1,
KRT18, KRT2, KRTAP13-3, KRTAP4-6, KRTAP9-1, KRTAP9-2, KRTAP9-9, L2HGDH, LAG3, LCN1, LHPP, LILRA6, LILRB3, LONRF2, LPA, LPL, LPP, LRP2, LRRIQ1, LSM14B, LTB4R, MAGEF1, MAGI2, MANEA, MAP1A,
MAP1B, MAP3K9, MAP4, MARCHF6, MARVELD3, MCM3AP, MED13L, MEP1A, METAP1, MIER2, MIPEP, MMP10, MMP13, MORC3, MRE11, MROH2B, MRPL9, MSH3, MTCL1, MTMR14, MTMR9, MTX3, MUC17, MUC3A, MUC3B,
MUC5AC, MUC5B, MUSK, MVP, MXRA5, MYBBP1A, MYD88, MYH4, MYO18B, MYO9B, NACA, NAGA, NALCN, NAPSA, NCK2, NID2, NINL, NLRP2, NPY1R, NRAS, NRXN3, NUDCD3, NXF3, OR10X1, OR11L1,
OR2M5, OR2W1, OR4D6, OR52A5, OR56A4, OR5B2, OR5W2, OSMR, OTOG, PARL, PATE1, PBX4, PCDH7, PCDHA4, PCDHB1, PDIA4, PER1, PIAS3, PIP4P2, PITPNM3, PIWIL4, PKD1L2, PKHD1, PKP2, PLEKHG7,
PNLIPRP1, POLR2A, POU6F2, PPP1R21, PPP2R5A, PPP4R1, PPP5C, PRSS12, PSMD14, PTCH1, PTOV1, PTPN3, PTPRC, PUDP, QARS, RAB11FIP5, RANBP17, RANBP2, RASGRP1, RCOR3, RFX3, RGN, RGS12, RHPN1, RIMS2,
RNF180, ROBO2, RP1, RRBP1, RS1, RSBN1L, RUSC1, SBF2, SEMA6D, SERPINB12, SERPINE1, SERPINF2, SERPINI2, SETBP1, SH2D6, SHISA6, SI, SIPA1L1, SKA3, SLC12A1, SLC12A9, SLC22A8, SLC25A36, SLC39A5, SLC6A11,
SLC6A14, SLC7A6OS, SLC9A3, SLC9D1, SLFN5, SLMAP, SMYD5, SNTG2, SOBP, SPG11, SRD5A1, SRSF5, ST14, STX17, STX1B, SUFU, SV2C, SWT1, SYNE1, SYNE2, SYNE3, TADA2B, TAF1L, TAF4B, TAS2R42,
TAS2R7, TAS2R8, TBC1D17, TCHH, TDRKH, TELO2, TFAP2D, THAP9, TIAM2, TIMM17B, TINF2, TLR9, TM2D1, TMEM184B, TMEM192, TMEM52B, TMPRSS2, TMPRSS6, TOMM40L, TP53, TREML1, TRIM33, TRIM71, TRPM7, TTC28,
TTLL2, TTN, TTYH2, TYK2, UACA, UBASH3B, UCP1, UGT1A8, UHRF1, UNC93A, USP45, UTP3, VPS13B, VPS13C, VPS50, VWA3A, WBP4, WDR90, WDR93, WFDC6, WWP1, XCR1, YES1, YWHAQ, ZC3H12B,
ZIC4, ZMYM4, ZNF184, ZNF214, ZNF28, ZNF329, ZNF425, ZNF552, ZNF628, ZNF664, ZNF677, ZNF687, ZNF717, ZNF732, ZNF749, ZNF845, ZNF850, ZNF99, ZRANB3, ZSCAN12, ZSCAN5C

Set: SW1088
